purine deoxyribonucleoside triphosphate catabolic process
Mus musculus, Gene Ontology annotations

The chemical reactions and pathways resulting in the breakdown of purine deoxyribonucleoside triphosphate, a compound consisting of a purine base linked to a deoxyribose sugar esterified with triphosphate on the sugar.

Identifier: GO:0009217
Synonyms: purine deoxyribonucleoside triphosphate breakdown; purine deoxyribonucleoside triphosphate catabolism; purine deoxyribonucleoside triphosphate degradation
Parent terms: is a purine nucleoside triphosphate catabolic process; is a purine deoxyribonucleoside triphosphate metabolic process
Child terms with annotated genes: dGTP catabolic process (2); dITP catabolic process (1); dATP catabolic process (2)
Aspect: biological process
Evidence codes: IDA direct assay; IEA electronic annotation

Genes annotated directly (1):
- Nudt15 (nudix hydrolase 15): acts upstream of or within, IDA PMID:12767940 | involved in, IEA

Further genes annotated to more specific terms (3):
Ada Nudt16 Samhd1
